Organism: Danio rerio
Source: FishEnrichr library GO Biological Process GeneRIF Predicted zscore
Set type: genes predicted for the term from their co-expression with genes already linked to it

Genes (125):
ahctf1, ajuba, akap12b, anln, apela, arf5, asb11, aspm, aurka, aurkb, avd, axin1, brca2, ccnd1, ccne1, cdc25b, cdh1, cdk2, cdk9, cdt1, cenpw, cfdp1, chd7, chd8, cnot8,
cnp, ctcf, ctnna1, cyp11a1.1, cyp26a1, ddx27, ddx39ab, dhfr, dhx16, dkc1, dtl, dvl2, eif4ebp3l, elavl1a, epcam, esco2, etv4, ezh2, fbl, fgfr1a, foxh1, foxi1, gar1, gdf3, gpc4,
gsc, gspt1l, hcfc1a, her5, her7, id1, irag2, jmjd6, kri1, larp7, lft1, lmo7b, lnx2b, mapk14a, metap2b, micall2a, micall2b, mylipa, nanog, ncapd2, ncaph, nolc1, nucleolin, pak4, pard6gb,
pcna, pias4a, pip5k1aa, plk1, plrg1, pou5f3, prmt6, rac1a, racgap1, rarab, rbpja, ror2, ryk, sae1, sall4, sass6, selenoh, sfrp1a, slc16a1b, slc16a3b, slc43a1a, smad5, smarca4a, smo, snai1a,
snu13b, snw1, sox11b, sox19a, sox3, ssrp1a, stm, tbp, tbx16, tdgf1, tjp3, tmprss4a, tnpo2a, top2a, tor1, tp53, ttk, uhrf1, unga, utp25, vangl2, vgll4l, vox, vrtn, wnt11

Gene list: semicircular canal formation (GO:0060876)
